Organism: Homo sapiens
Source: miEAA, TissueAtlas mature

microRNAs (876):
hsa-let-7a-3p, hsa-let-7a-5p, hsa-let-7b-3p, hsa-let-7b-5p, hsa-let-7c-5p, hsa-let-7d-3p, hsa-let-7d-5p, hsa-let-7e-3p, hsa-let-7e-5p, hsa-let-7f-1-3p, hsa-let-7f-2-3p, hsa-let-7f-5p, hsa-let-7g-5p, hsa-let-7i-5p, hsa-miR-1-3p, hsa-miR-100-5p, hsa-miR-101-3p, hsa-miR-103a-3p, hsa-miR-106b-5p, hsa-miR-107, hsa-miR-10a-5p, hsa-miR-10b-3p, hsa-miR-10b-5p, hsa-miR-1180-3p, hsa-miR-1181,
hsa-miR-1182, hsa-miR-1183, hsa-miR-1185-1-3p, hsa-miR-1185-2-3p, hsa-miR-1202, hsa-miR-1207-5p, hsa-miR-1208, hsa-miR-122-3p, hsa-miR-122-5p, hsa-miR-1224-5p, hsa-miR-1225-5p, hsa-miR-1226-5p, hsa-miR-1227-3p, hsa-miR-1227-5p, hsa-miR-1228-3p, hsa-miR-1229-3p, hsa-miR-1229-5p, hsa-miR-1233-5p, hsa-miR-1234-3p, hsa-miR-1236-3p, hsa-miR-1236-5p, hsa-miR-1237-3p, hsa-miR-1237-5p, hsa-miR-1238-3p, hsa-miR-1238-5p,
hsa-miR-1246, hsa-miR-1247-3p, hsa-miR-1247-5p, hsa-miR-1249-3p, hsa-miR-1250-5p, hsa-miR-125a-3p, hsa-miR-125a-5p, hsa-miR-125b-1-3p, hsa-miR-125b-2-3p, hsa-miR-125b-5p, hsa-miR-126-3p, hsa-miR-126-5p, hsa-miR-1260a, hsa-miR-1260b, hsa-miR-1267, hsa-miR-1268a, hsa-miR-1268b, hsa-miR-127-3p, hsa-miR-1273c, hsa-miR-1275, hsa-miR-1276, hsa-miR-1281, hsa-miR-1282, hsa-miR-1285-3p, hsa-miR-1285-5p,
hsa-miR-1288-3p, hsa-miR-129-1-3p, hsa-miR-129-2-3p, hsa-miR-129-5p, hsa-miR-1290, hsa-miR-1295a, hsa-miR-1295b-3p, hsa-miR-1296-5p, hsa-miR-1299, hsa-miR-1303, hsa-miR-1304-3p, hsa-miR-1305, hsa-miR-1306-3p, hsa-miR-1307-3p, hsa-miR-1307-5p, hsa-miR-130a-3p, hsa-miR-130b-3p, hsa-miR-132-3p, hsa-miR-132-5p, hsa-miR-1321, hsa-miR-1323, hsa-miR-133a-3p, hsa-miR-133b, hsa-miR-134-5p, hsa-miR-135a-3p,
hsa-miR-135a-5p, hsa-miR-135b-5p, hsa-miR-136-5p, hsa-miR-138-5p, hsa-miR-139-3p, hsa-miR-140-3p, hsa-miR-140-5p, hsa-miR-141-3p, hsa-miR-142-3p, hsa-miR-142-5p, hsa-miR-143-3p, hsa-miR-143-5p, hsa-miR-144-3p, hsa-miR-145-3p, hsa-miR-145-5p, hsa-miR-1469, hsa-miR-146a-5p, hsa-miR-146b-5p, hsa-miR-1470, hsa-miR-1471, hsa-miR-148a-3p, hsa-miR-148b-3p, hsa-miR-149-3p, hsa-miR-149-5p, hsa-miR-150-3p,
hsa-miR-151a-3p, hsa-miR-151a-5p, hsa-miR-151b, hsa-miR-152-3p, hsa-miR-1539, hsa-miR-154-5p, hsa-miR-155-5p, hsa-miR-1587, hsa-miR-15a-5p, hsa-miR-15b-3p, hsa-miR-15b-5p, hsa-miR-16-2-3p, hsa-miR-16-5p, hsa-miR-181a-5p, hsa-miR-181b-5p, hsa-miR-181c-5p, hsa-miR-181d-5p, hsa-miR-1825, hsa-miR-183-3p, hsa-miR-184, hsa-miR-185-5p, hsa-miR-186-3p, hsa-miR-186-5p, hsa-miR-187-5p, hsa-miR-188-5p,
hsa-miR-18b-3p, hsa-miR-1909-5p, hsa-miR-191-3p, hsa-miR-1910-5p, hsa-miR-1914-3p, hsa-miR-1915-3p, hsa-miR-1915-5p, hsa-miR-192-5p, hsa-miR-193a-3p, hsa-miR-193a-5p, hsa-miR-193b-3p, hsa-miR-193b-5p, hsa-miR-194-5p, hsa-miR-195-3p, hsa-miR-195-5p, hsa-miR-196a-5p, hsa-miR-196b-5p, hsa-miR-197-3p, hsa-miR-197-5p, hsa-miR-1972, hsa-miR-1973, hsa-miR-1976, hsa-miR-198, hsa-miR-199a-3p, hsa-miR-199a-5p,
hsa-miR-199b-5p, hsa-miR-19a-3p, hsa-miR-19b-3p, hsa-miR-200a-3p, hsa-miR-200a-5p, hsa-miR-200b-3p, hsa-miR-200b-5p, hsa-miR-200c-3p, hsa-miR-202-3p, hsa-miR-202-5p, hsa-miR-204-5p, hsa-miR-2053, hsa-miR-206, hsa-miR-20a-5p, hsa-miR-21-3p, hsa-miR-21-5p, hsa-miR-210-3p, hsa-miR-211-3p, hsa-miR-211-5p, hsa-miR-2116-3p, hsa-miR-212-3p, hsa-miR-214-3p, hsa-miR-214-5p, hsa-miR-215-5p, hsa-miR-218-5p,
hsa-miR-22-3p, hsa-miR-22-5p, hsa-miR-221-3p, hsa-miR-222-3p, hsa-miR-223-3p, hsa-miR-224-5p, hsa-miR-2276-3p, hsa-miR-2278, hsa-miR-2392, hsa-miR-23a-3p, hsa-miR-23a-5p, hsa-miR-23b-3p, hsa-miR-23c, hsa-miR-24-3p, hsa-miR-2467-3p, hsa-miR-25-3p, hsa-miR-26a-2-3p, hsa-miR-26a-5p, hsa-miR-26b-3p, hsa-miR-26b-5p, hsa-miR-27a-3p, hsa-miR-27b-3p, hsa-miR-28-3p, hsa-miR-28-5p, hsa-miR-2861,
hsa-miR-296-5p, hsa-miR-299-5p, hsa-miR-29a-3p, hsa-miR-29a-5p, hsa-miR-29b-1-5p, hsa-miR-29b-3p, hsa-miR-29c-3p, hsa-miR-29c-5p, hsa-miR-301a-3p, hsa-miR-302a-3p, hsa-miR-302c-3p, hsa-miR-302c-5p, hsa-miR-3074-3p, hsa-miR-30a-3p, hsa-miR-30a-5p, hsa-miR-30b-3p, hsa-miR-30b-5p, hsa-miR-30c-1-3p, hsa-miR-30c-2-3p, hsa-miR-30c-5p, hsa-miR-30d-5p, hsa-miR-30e-3p, hsa-miR-30e-5p, hsa-miR-3121-3p, hsa-miR-3121-5p,
hsa-miR-3125, hsa-miR-3127-5p, hsa-miR-3130-3p, hsa-miR-3131, hsa-miR-3132, hsa-miR-3135a, hsa-miR-3135b, hsa-miR-3137, hsa-miR-3138, hsa-miR-3141, hsa-miR-3147, hsa-miR-3149, hsa-miR-3150b-5p, hsa-miR-3154, hsa-miR-3155b, hsa-miR-3156-5p, hsa-miR-3158-3p, hsa-miR-3158-5p, hsa-miR-3161, hsa-miR-3162-3p, hsa-miR-3162-5p, hsa-miR-3163, hsa-miR-3164, hsa-miR-3171, hsa-miR-3173-3p,
hsa-miR-3173-5p, hsa-miR-3174, hsa-miR-3176, hsa-miR-3177-3p, hsa-miR-3180, hsa-miR-3180-3p, hsa-miR-3180-5p, hsa-miR-3181, hsa-miR-3184-3p, hsa-miR-3185, hsa-miR-3186-3p, hsa-miR-3187-3p, hsa-miR-3187-5p, hsa-miR-3188, hsa-miR-3189-3p, hsa-miR-3189-5p, hsa-miR-3190-3p, hsa-miR-3190-5p, hsa-miR-3194-5p, hsa-miR-3195, hsa-miR-3196, hsa-miR-3197, hsa-miR-3198, hsa-miR-32-3p, hsa-miR-3202,
hsa-miR-320a-3p, hsa-miR-320b, hsa-miR-320c, hsa-miR-320d, hsa-miR-320e, hsa-miR-324-3p, hsa-miR-324-5p, hsa-miR-328-3p, hsa-miR-329-3p, hsa-miR-330-3p, hsa-miR-331-3p, hsa-miR-335-3p, hsa-miR-335-5p, hsa-miR-337-3p, hsa-miR-338-3p, hsa-miR-338-5p, hsa-miR-339-3p, hsa-miR-33a-5p, hsa-miR-33b-3p, hsa-miR-340-3p, hsa-miR-340-5p, hsa-miR-342-3p, hsa-miR-345-3p, hsa-miR-345-5p, hsa-miR-34a-5p,
hsa-miR-34b-5p, hsa-miR-3605-5p, hsa-miR-3606-3p, hsa-miR-361-3p, hsa-miR-361-5p, hsa-miR-3610, hsa-miR-3613-5p, hsa-miR-3614-5p, hsa-miR-3617-3p, hsa-miR-3617-5p, hsa-miR-362-3p, hsa-miR-3620-3p, hsa-miR-3620-5p, hsa-miR-3621, hsa-miR-3622a-5p, hsa-miR-3622b-5p, hsa-miR-363-3p, hsa-miR-3646, hsa-miR-3648, hsa-miR-3652, hsa-miR-3654, hsa-miR-3659, hsa-miR-365a-3p, hsa-miR-365a-5p, hsa-miR-365b-5p,
hsa-miR-3660, hsa-miR-3663-3p, hsa-miR-3663-5p, hsa-miR-3665, hsa-miR-3667-5p, hsa-miR-3675-3p, hsa-miR-3678-3p, hsa-miR-3679-3p, hsa-miR-3679-5p, hsa-miR-3680-3p, hsa-miR-3682-3p, hsa-miR-3682-5p, hsa-miR-3689a-5p, hsa-miR-3689f, hsa-miR-369-5p, hsa-miR-3692-5p, hsa-miR-370-3p, hsa-miR-3713, hsa-miR-3714, hsa-miR-371a-3p, hsa-miR-371a-5p, hsa-miR-371b-5p, hsa-miR-373-3p, hsa-miR-373-5p, hsa-miR-374a-5p,
hsa-miR-376a-2-5p, hsa-miR-376a-3p, hsa-miR-376a-5p, hsa-miR-376b-5p, hsa-miR-376c-3p, hsa-miR-376c-5p, hsa-miR-377-3p, hsa-miR-378a-3p, hsa-miR-378b, hsa-miR-378c, hsa-miR-378d, hsa-miR-378e, hsa-miR-378f, hsa-miR-378g, hsa-miR-378i, hsa-miR-378j, hsa-miR-381-3p, hsa-miR-382-5p, hsa-miR-3907, hsa-miR-3911, hsa-miR-3915, hsa-miR-3917, hsa-miR-3920, hsa-miR-3922-5p, hsa-miR-3923,
hsa-miR-3925-3p, hsa-miR-3925-5p, hsa-miR-3926, hsa-miR-3934-3p, hsa-miR-3934-5p, hsa-miR-3935, hsa-miR-3937, hsa-miR-3938, hsa-miR-3940-5p, hsa-miR-3944-5p, hsa-miR-3945, hsa-miR-3960, hsa-miR-3976, hsa-miR-409-3p, hsa-miR-410-3p, hsa-miR-422a, hsa-miR-423-3p, hsa-miR-423-5p, hsa-miR-424-3p, hsa-miR-424-5p, hsa-miR-425-3p, hsa-miR-425-5p, hsa-miR-4251, hsa-miR-4253, hsa-miR-4257,
hsa-miR-4259, hsa-miR-4260, hsa-miR-4261, hsa-miR-4265, hsa-miR-4269, hsa-miR-4270, hsa-miR-4271, hsa-miR-4274, hsa-miR-4280, hsa-miR-4281, hsa-miR-4282, hsa-miR-4284, hsa-miR-4286, hsa-miR-4290, hsa-miR-4291, hsa-miR-4294, hsa-miR-4298, hsa-miR-4299, hsa-miR-4300, hsa-miR-4303, hsa-miR-4304, hsa-miR-4306, hsa-miR-4307, hsa-miR-4310, hsa-miR-4312,
hsa-miR-4313, hsa-miR-4314, hsa-miR-4315, hsa-miR-4317, hsa-miR-432-5p, hsa-miR-4322, hsa-miR-4323, hsa-miR-4324, hsa-miR-4327, hsa-miR-433-3p, hsa-miR-4421, hsa-miR-4422, hsa-miR-4428, hsa-miR-4429, hsa-miR-4430, hsa-miR-4433a-3p, hsa-miR-4433a-5p, hsa-miR-4434, hsa-miR-4436b-3p, hsa-miR-4436b-5p, hsa-miR-4441, hsa-miR-4442, hsa-miR-4443, hsa-miR-4444, hsa-miR-4447,
hsa-miR-4449, hsa-miR-4450, hsa-miR-4451, hsa-miR-4455, hsa-miR-4458, hsa-miR-4462, hsa-miR-4463, hsa-miR-4465, hsa-miR-4466, hsa-miR-4468, hsa-miR-4470, hsa-miR-4472, hsa-miR-4476, hsa-miR-4478, hsa-miR-4481, hsa-miR-4482-3p, hsa-miR-4484, hsa-miR-4485-3p, hsa-miR-4486, hsa-miR-4487, hsa-miR-4488, hsa-miR-4489, hsa-miR-4492, hsa-miR-4493, hsa-miR-4494,
hsa-miR-4496, hsa-miR-4497, hsa-miR-4499, hsa-miR-449b-3p, hsa-miR-449c-3p, hsa-miR-4502, hsa-miR-4505, hsa-miR-4506, hsa-miR-4507, hsa-miR-4508, hsa-miR-4511, hsa-miR-4513, hsa-miR-4514, hsa-miR-4515, hsa-miR-4516, hsa-miR-451a, hsa-miR-452-5p, hsa-miR-4522, hsa-miR-4530, hsa-miR-4531, hsa-miR-4534, hsa-miR-4535, hsa-miR-4538, hsa-miR-4539, hsa-miR-454-5p,
hsa-miR-4632-5p, hsa-miR-4634, hsa-miR-4636, hsa-miR-4638-3p, hsa-miR-4638-5p, hsa-miR-4640-3p, hsa-miR-4640-5p, hsa-miR-4642, hsa-miR-4644, hsa-miR-4646-3p, hsa-miR-4646-5p, hsa-miR-4647, hsa-miR-4648, hsa-miR-4649-3p, hsa-miR-4650-5p, hsa-miR-4651, hsa-miR-4652-3p, hsa-miR-4653-3p, hsa-miR-4654, hsa-miR-4655-3p, hsa-miR-4655-5p, hsa-miR-4656, hsa-miR-4657, hsa-miR-4659a-3p, hsa-miR-4660,
hsa-miR-4664-3p, hsa-miR-4665-3p, hsa-miR-4665-5p, hsa-miR-4666b, hsa-miR-4667-3p, hsa-miR-4667-5p, hsa-miR-4668-3p, hsa-miR-4668-5p, hsa-miR-4669, hsa-miR-4672, hsa-miR-4673, hsa-miR-4674, hsa-miR-4676-5p, hsa-miR-4682, hsa-miR-4685-5p, hsa-miR-4687-3p, hsa-miR-4688, hsa-miR-4689, hsa-miR-4690-5p, hsa-miR-4695-5p, hsa-miR-4697-3p, hsa-miR-4697-5p, hsa-miR-4698, hsa-miR-4699-3p, hsa-miR-4700-3p,
hsa-miR-4701-3p, hsa-miR-4701-5p, hsa-miR-4707-3p, hsa-miR-4707-5p, hsa-miR-4710, hsa-miR-4713-3p, hsa-miR-4714-5p, hsa-miR-4715-5p, hsa-miR-4716-3p, hsa-miR-4716-5p, hsa-miR-4717-3p, hsa-miR-4721, hsa-miR-4725-3p, hsa-miR-4725-5p, hsa-miR-4726-5p, hsa-miR-4728-3p, hsa-miR-4728-5p, hsa-miR-4731-3p, hsa-miR-4732-5p, hsa-miR-4734, hsa-miR-4737, hsa-miR-4738-3p, hsa-miR-4739, hsa-miR-4740-5p, hsa-miR-4741,
hsa-miR-4743-5p, hsa-miR-4745-5p, hsa-miR-4746-3p, hsa-miR-4746-5p, hsa-miR-4748, hsa-miR-4749-3p, hsa-miR-4749-5p, hsa-miR-4750-5p, hsa-miR-4753-3p, hsa-miR-4753-5p, hsa-miR-4755-3p, hsa-miR-4756-3p, hsa-miR-4758-3p, hsa-miR-4758-5p, hsa-miR-4763-3p, hsa-miR-4763-5p, hsa-miR-4767, hsa-miR-4768-3p, hsa-miR-4769-3p, hsa-miR-4769-5p, hsa-miR-4770, hsa-miR-4773, hsa-miR-4775, hsa-miR-4776-5p, hsa-miR-4778-5p,
hsa-miR-4784, hsa-miR-4785, hsa-miR-4786-3p, hsa-miR-4787-3p, hsa-miR-4787-5p, hsa-miR-4788, hsa-miR-4793-3p, hsa-miR-4793-5p, hsa-miR-4796-5p, hsa-miR-4800-5p, hsa-miR-483-3p, hsa-miR-483-5p, hsa-miR-484, hsa-miR-485-3p, hsa-miR-486-5p, hsa-miR-490-3p, hsa-miR-490-5p, hsa-miR-492, hsa-miR-493-3p, hsa-miR-494-3p, hsa-miR-495-3p, hsa-miR-497-5p, hsa-miR-498-5p, hsa-miR-499a-5p, hsa-miR-5001-5p,
hsa-miR-5003-3p, hsa-miR-5006-5p, hsa-miR-5008-3p, hsa-miR-5008-5p, hsa-miR-500a-3p, hsa-miR-500a-5p, hsa-miR-500b-5p, hsa-miR-501-5p, hsa-miR-5010-3p, hsa-miR-5010-5p, hsa-miR-502-3p, hsa-miR-505-3p, hsa-miR-5088-5p, hsa-miR-5090, hsa-miR-5093, hsa-miR-5100, hsa-miR-512-3p, hsa-miR-513a-3p, hsa-miR-513a-5p, hsa-miR-513b-5p, hsa-miR-513c-3p, hsa-miR-513c-5p, hsa-miR-514b-5p, hsa-miR-515-3p, hsa-miR-516a-5p,
hsa-miR-516b-5p, hsa-miR-517-5p, hsa-miR-5187-5p, hsa-miR-5189-5p, hsa-miR-518a-5p, hsa-miR-518c-5p, hsa-miR-518d-3p, hsa-miR-518e-5p, hsa-miR-5190, hsa-miR-5194, hsa-miR-5195-3p, hsa-miR-5195-5p, hsa-miR-5196-5p, hsa-miR-519d-3p, hsa-miR-519e-3p, hsa-miR-519e-5p, hsa-miR-520a-3p, hsa-miR-520b-3p, hsa-miR-520c-3p, hsa-miR-520d-3p, hsa-miR-520e-3p, hsa-miR-520f-3p, hsa-miR-520g-3p, hsa-miR-521, hsa-miR-525-5p,
hsa-miR-526b-3p, hsa-miR-526b-5p, hsa-miR-532-5p, hsa-miR-539-5p, hsa-miR-542-5p, hsa-miR-543, hsa-miR-545-3p, hsa-miR-548ae-3p, hsa-miR-548ai, hsa-miR-548aj-3p, hsa-miR-548am-5p, hsa-miR-548ap-3p, hsa-miR-548aq-5p, hsa-miR-548b-3p, hsa-miR-548c-3p, hsa-miR-548d-5p, hsa-miR-548f-3p, hsa-miR-548g-3p, hsa-miR-548m, hsa-miR-548q, hsa-miR-548x-3p, hsa-miR-548y, hsa-miR-550a-3-5p, hsa-miR-550a-5p, hsa-miR-550b-2-5p,
hsa-miR-551b-3p, hsa-miR-551b-5p, hsa-miR-556-3p, hsa-miR-557, hsa-miR-5571-5p, hsa-miR-5572, hsa-miR-5580-3p, hsa-miR-5581-5p, hsa-miR-5583-5p, hsa-miR-5584-5p, hsa-miR-5585-3p, hsa-miR-5587-5p, hsa-miR-561-5p, hsa-miR-563, hsa-miR-564, hsa-miR-5681b, hsa-miR-5684, hsa-miR-5685, hsa-miR-5696, hsa-miR-5700, hsa-miR-5703, hsa-miR-5708, hsa-miR-572, hsa-miR-5739, hsa-miR-574-3p,
hsa-miR-574-5p, hsa-miR-575, hsa-miR-576-5p, hsa-miR-5787, hsa-miR-583, hsa-miR-584-5p, hsa-miR-590-5p, hsa-miR-595, hsa-miR-601, hsa-miR-602, hsa-miR-605-5p, hsa-miR-6068, hsa-miR-6069, hsa-miR-6071, hsa-miR-6073, hsa-miR-6074, hsa-miR-6075, hsa-miR-6076, hsa-miR-6081, hsa-miR-6083, hsa-miR-6084, hsa-miR-6085, hsa-miR-6086, hsa-miR-6088, hsa-miR-6089,
hsa-miR-609, hsa-miR-6090, hsa-miR-610, hsa-miR-6124, hsa-miR-6125, hsa-miR-6126, hsa-miR-6127, hsa-miR-6129, hsa-miR-613, hsa-miR-6131, hsa-miR-6132, hsa-miR-6133, hsa-miR-6134, hsa-miR-614, hsa-miR-615-3p, hsa-miR-616-3p, hsa-miR-6165, hsa-miR-617, hsa-miR-622, hsa-miR-623, hsa-miR-625-3p, hsa-miR-627-5p, hsa-miR-629-3p, hsa-miR-630, hsa-miR-631,
hsa-miR-632, hsa-miR-634, hsa-miR-636, hsa-miR-638, hsa-miR-642a-3p, hsa-miR-642b-3p, hsa-miR-645, hsa-miR-648, hsa-miR-6500-3p, hsa-miR-6500-5p, hsa-miR-6503-3p, hsa-miR-6507-3p, hsa-miR-6507-5p, hsa-miR-6508-5p, hsa-miR-6509-5p, hsa-miR-6510-5p, hsa-miR-6511a-3p, hsa-miR-6511a-5p, hsa-miR-6511b-3p, hsa-miR-6511b-5p, hsa-miR-6512-5p, hsa-miR-6515-3p, hsa-miR-6515-5p, hsa-miR-652-5p, hsa-miR-654-5p,
hsa-miR-659-3p, hsa-miR-660-5p, hsa-miR-662, hsa-miR-663a, hsa-miR-663b, hsa-miR-664a-3p, hsa-miR-664b-3p, hsa-miR-665, hsa-miR-670-5p, hsa-miR-671-5p, hsa-miR-6715b-3p, hsa-miR-6716-3p, hsa-miR-6716-5p, hsa-miR-6717-5p, hsa-miR-6718-5p, hsa-miR-6722-3p, hsa-miR-6724-5p, hsa-miR-7-5p, hsa-miR-708-5p, hsa-miR-711, hsa-miR-718, hsa-miR-758-5p, hsa-miR-760, hsa-miR-762, hsa-miR-764,
hsa-miR-765, hsa-miR-766-3p, hsa-miR-767-3p, hsa-miR-769-3p, hsa-miR-769-5p, hsa-miR-874-3p, hsa-miR-877-5p, hsa-miR-885-5p, hsa-miR-887-3p, hsa-miR-892a, hsa-miR-892b, hsa-miR-92a-3p, hsa-miR-92b-3p, hsa-miR-933, hsa-miR-934, hsa-miR-936, hsa-miR-937-3p, hsa-miR-937-5p, hsa-miR-939-3p, hsa-miR-939-5p, hsa-miR-940, hsa-miR-98-3p, hsa-miR-98-5p, hsa-miR-99a-5p, hsa-miR-99b-3p,
hsa-miR-99b-5p

microRNA set: gallbladder
